GO term: plasma membrane (part 2 of 5)
Species: Arabidopsis thaliana
Database: Gene Ontology annotations
Description: The membrane surrounding a cell that separates the cell from its external environment. It consists of a phospholipid bilayer and associated proteins.
Identifier: GO:0005886
Synonyms: cell membrane; cellular membrane; cytoplasmic membrane; plasmalemma
Parent terms: is a membrane; part of cell periphery
Child terms with annotated genes: plasmodesmatal desmotubule (5); plasmodesmatal plasma membrane (1); external side of plasma membrane (4); cytoplasmic side of plasma membrane (28); lateral plasma membrane (6); extrinsic component of plasma membrane (12); plasma membrane region (43); plasma membrane protein complex (28)
Aspect: cellular component
Evidence codes: EXP inferred from experiment; HDA high-throughput direct assay; IBA biological aspect of ancestor; IDA direct assay; IEA electronic annotation; IGI genetic interaction; IMP mutant phenotype; IPI physical interaction; ISM sequence model; ISS sequence or structural similarity; NAS non-traceable author statement; TAS traceable author statement

Genes annotated directly, continued:
- AT3G54200: located in, HDA PMID:14517339; HDA PMID:17644812; HDA PMID:22923678
- AT3G55640: located in, HDA PMID:14506206
- AT3G55920: located in, HDA PMID:17644812
- AT3G55940: is active in, IBA | located in, HDA PMID:14506206; IEA
- AT3G56200: located in, IDA PMID:35377091; ISM
- AT3G56370: is active in, IBA | located in, IDA; IEA; ISM
- AT3G56930: located in, IDA PMID:28107768; IEA
- AT3G57030: located in, HDA PMID:17644812
- AT3G57540: is active in, IBA | located in, IDA PMID:25289013; IEA
- AT3G57710: is active in, IBA | located in, IDA PMID:39577458
- AT3G57750: is active in, IBA | located in, IDA PMID:28652264; IEA
- AT3G57880: colocalizes with, IDA PMID:29259105 | located in, IDA PMID:29259105; IEA
- AT3G58690: located in, HDA PMID:14506206; HDA PMID:17644812
- AT3G58730: located in, HDA PMID:17644812
- AT3G58760: located in, IDA PMID:39923935
- AT3G59110: located in, HDA PMID:14506206
- AT3G59290: is active in, IBA | located in, IDA PMID:32989160
- AT3G59350: located in, HDA PMID:17644812; HDA PMID:22923678; IPI with CLV1 PMID:33909893; IDA PMID:39673241; 1 more
- AT3G59640: colocalizes with, IDA PMID:29101280
- AT3G60950: located in, HDA PMID:17644812; ISM
- AT3G61260: located in, HDA PMID:14506206; HDA PMID:15060130; HDA PMID:17644812; IEA
- AT3G61560 (Reticulon family protein): located in, HDA PMID:15060130; IEA
- AT3G61670: located in, HDA PMID:14506206
- AT3G62220: located in, IDA PMID:41073758
- AT3G62270: is active in, IBA | located in, IDA PMID:24114060; IEA
- AT4G00700 (C2 calcium/lipid-binding plant phosphoribosyltransferase family protein): colocalizes with, IDA PMID:29259105 | located in, IEA
- AT4G01330: located in, HDA PMID:14506206
- AT4G01410 (Late embryogenesis abundant (LEA) hydroxyproline-rich glycoprotein family): is active in, IBA | located in, HDA PMID:14506206
- AT4G02010: located in, HDA PMID:14506206; HDA PMID:17644812; ISM
- AT4G02360: located in, IDA PMID:37631202
- AT4G02370: located in, IDA PMID:37631202
- AT4G02450: located in, HDA PMID:17644812
- AT4G02620: located in, HDA PMID:17644812
- AT4G02690: colocalizes with, IDA PMID:29616060
- AT4G04340: is active in, IBA | located in, HDA PMID:14506206; IDA PMID:25162526; IEA; ISM
- AT4G05070: colocalizes with, IDA PMID:30172369
- AT4G08520 (SNARE-like superfamily protein): located in, HDA PMID:17644812
- AT4G08850: is active in, IDA PMID:39468793; IBA | located in, HDA PMID:14506206; HDA PMID:16618929; HDA PMID:17644812; HDA PMID:22923678; 3 more
- AT4G09640 (magnesium transporter, putative (DUF803)): located in, IEA; ISS PMID:17166836
- AT4G09810: located in, IDA PMID:31722406; ISM
- AT4G10060: located in, IDA PMID:31819005; ISM
- AT4G10730: located in, HDA PMID:14506206
- AT4G10790 (UBX domain-containing protein): located in, HDA PMID:22923678
- AT4G11730: is active in, IBA | located in, HDA PMID:22923678; ISM
- AT4G12770: located in, IDA PMID:29511054; IEA
- AT4G12780: located in, EXP PMID:11701884; IDA PMID:29511054; IEA
- AT4G12980: is active in, IBA | located in, IDA PMID:41491068; IEA
- AT4G13010: located in, HDA PMID:17644812; HDA PMID:22923678
- AT4G13190: located in, IDA PMID:38689493; IEA
- AT4G13266: located in, IDA PMID:31263241
- AT4G13800: located in, HDA PMID:14506206; IEA
- AT4G14600: located in, HDA PMID:17644812
- AT4G14730: colocalizes with, IDA PMID:29616060
- AT4G15080: located in, IDA PMID:38315835; IEA
- AT4G15610: located in, IDA PMID:24920445; IEA
- AT4G15620: is active in, IBA | located in, IDA PMID:24920445; IEA
- AT4G15630: is active in, IBA | located in, HDA PMID:15060130; HDA PMID:17644812; IDA PMID:24920445; IEA
- AT4G16360: located in, EXP PMID:17827350; IEA
- AT4G16442: is active in, IBA | located in, IDA PMID:24920445; IEA
- AT4G16850: located in, IDA PMID:33092536
- AT4G17260: located in, HDA PMID:17644812
- AT4G17280: located in, IDA PMID:41491068; IEA
- AT4G17720: located in, IDA PMID:30703564
- AT4G18570: located in, IDA PMID:35975703; IEA
- AT4G19045: located in, IDA PMID:31862839
- AT4G19370: is active in, IBA | located in, IDA PMID:26930070; IEA
- AT4G20390 (Uncharacterized protein family (UPF0497)): is active in, IBA | located in, IDA PMID:24920445; IEA
- AT4G20830: located in, HDA PMID:14506206; HDA PMID:16618929; HDA PMID:17644812; HDA PMID:22923678
- AT4G20840 (FAD-binding Berberine family protein): located in, HDA PMID:22923678
- AT4G21450: is active in, IBA | located in, HDA PMID:17644812; HDA PMID:22923678; ISM
- AT4G22120: is active in, IBA | located in, HDA PMID:14506206; ISM
- AT4G22470: located in, IDA PMID:32481031
- AT4G22730: located in, HDA PMID:14506206; ISM
- AT4G22790: located in, IDA PMID:25599916; IEA; ISM
- AT4G23460: located in, HDA PMID:17644812
- AT4G23720: located in, HDA PMID:17644812
- AT4G23950: located in, HDA PMID:14517339
- AT4G24290: located in, HDA PMID:22923678
- AT4G24630 (DHHC-type zinc finger family protein): located in, HDA PMID:14506206; HDA PMID:22923678; IEA
- AT4G25620: is active in, IDA PMID:38350447 | located in, IDA PMID:38242155; ISM
- AT4G25900: located in, HDA PMID:16618929; HDA PMID:22923678
- AT4G27270 (Quinone reductase family protein): located in, HDA PMID:15060130; HDA PMID:17644812; IEA
- AT4G27450: located in, HDA PMID:17644812
- AT4G27720: located in, HDA PMID:15060130; IEA
- AT4G27740: located in, HDA PMID:28887381
- AT4G27870: located in, HDA PMID:28887381
- AT4G27880: located in, IPI with RD21A PMID:32453812
- AT4G28060: located in, HDA PMID:28887381
- AT4G28080: located in, HDA PMID:28887381
- AT4G28100: located in, HDA PMID:14517339; HDA PMID:28887381; IEA; ISM
- AT4G28240: colocalizes with, IDA PMID:30172369
- AT4G28300: located in, HDA PMID:28887381
- AT4G28400: located in, HDA PMID:28887381
- AT4G28440: located in, HDA PMID:28887381
- AT4G28740: located in, HDA PMID:28887381
- AT4G28770: located in, HDA PMID:28887381
- AT4G29360 (O-Glycosyl hydrolases family 17 protein): located in, HDA PMID:14517339; IEA
- AT4G29390: located in, HDA PMID:28887381
- AT4G29410: located in, HDA PMID:28887381
- AT4G29480 (Mitochondrial ATP synthase subunit G protein): located in, HDA PMID:28887381
- AT4G29520: located in, HDA PMID:28887381
- AT4G30000: located in, HDA PMID:28887381
- AT4G30010: located in, HDA PMID:28887381
- AT4G30260: located in, HDA PMID:15060130; HDA PMID:28887381
- AT4G30310: located in, HDA PMID:28887381
- AT4G30400: located in, HDA PMID:28887381
- AT4G30620: located in, HDA PMID:28887381
- AT4G30690 (Translation initiation factor 3 protein): located in, HDA PMID:28887381
- AT4G30800: located in, HDA PMID:28887381
- AT4G30910: located in, HDA PMID:28887381
- AT4G31130: located in, HDA PMID:14506206
- AT4G31140: is active in, IBA | located in, IDA PMID:12805588; HDA PMID:16618929; HDA PMID:17644812; HDA PMID:28887381; 1 more
- AT4G31180: located in, HDA PMID:28887381
- AT4G31340: located in, HDA PMID:28887381
- AT4G31420: located in, HDA PMID:28887381
- AT4G31430: located in, HDA PMID:16618929
- AT4G31480: located in, HDA PMID:28887381
- AT4G31490: located in, HDA PMID:28887381
- AT4G31860: located in, HDA PMID:28887381
- AT4G31985: located in, HDA PMID:28887381
- AT4G32130: located in, HDA PMID:28887381
- AT4G32208: located in, HDA PMID:28887381
- AT4G32250: located in, HDA PMID:28887381
- AT4G32285: located in, HDA PMID:28887381; IDA PMID:29511054
- AT4G32360 (Pyridine nucleotide-disulfide oxidoreductase family protein): located in, HDA PMID:14506206
- AT4G32390: located in, HDA PMID:28887381
- AT4G32470: located in, HDA PMID:28887381
- AT4G32580: located in, HDA PMID:28887381
- AT4G32605: located in, HDA PMID:28887381
- AT4G32640: located in, HDA PMID:28887381
- AT4G32760: located in, HDA PMID:28887381
- AT4G32900: located in, HDA PMID:28887381
- AT4G33070: located in, HDA PMID:28887381
- AT4G33110: located in, HDA PMID:17644812
- AT4G33120: located in, HDA PMID:22923678
- AT4G33625: located in, HDA PMID:28887381
- AT4G33660: is active in, IBA | located in, IDA PMID:29272523; IEA
- AT4G33700: is active in, IBA | located in, HDA PMID:14506206; HDA PMID:28887381; IDA PMID:35087208; IEA; 1 more
- AT4G33865: located in, HDA PMID:28887381
- AT4G34150: located in, HDA PMID:28887381
- AT4G34180: located in, HDA PMID:28887381
- AT4G34220: is active in, IBA | located in, IDA PMID:27923613
- AT4G34290 (SWIB/MDM2 domain superfamily protein): located in, HDA PMID:28887381
- AT4G34450: located in, HDA PMID:22923678; HDA PMID:28887381
- AT4G34555: located in, HDA PMID:28887381
- AT4G34660: located in, EXP PMID:25699591; IDA PMID:28584166; IDA PMID:29511054; IEA
- AT4G34670: located in, HDA PMID:28887381
- AT4G34920: located in, HDA PMID:28887381
- AT4G34950 (Major facilitator superfamily protein): located in, HDA PMID:28887381
- AT4G35220: located in, HDA PMID:28887381
- AT4G35360: located in, HDA PMID:28887381
- AT4G36130: located in, HDA PMID:28887381
- AT4G36180: is active in, IBA | located in, HDA PMID:17644812; IEA; ISM
- AT4G36680: located in, HDA PMID:28887381
- AT4G36750: located in, HDA PMID:14506206; HDA PMID:15060130; HDA PMID:16618929; HDA PMID:17644812; 2 more
- AT4G36945: located in, HDA PMID:22923678; HDA PMID:28887381
- AT4G37550: located in, HDA PMID:28887381
- AT4G38520: located in, IDA PMID:36121899; IEA
- AT4G38540: located in, HDA PMID:28887381
- AT4G38550: located in, HDA PMID:28887381
- AT4G38690 (PLC-like phosphodiesterases superfamily protein): located in, HDA PMID:28887381
- AT4G38710: located in, HDA PMID:28887381
- AT4G38730: located in, IEA; ISS PMID:17166836
- AT4G38780: located in, HDA PMID:28887381
- AT4G38810 (Calcium-binding EF-hand family protein): located in, HDA PMID:28887381
- AT4G38840: located in, HDA PMID:15060130
- AT4G39040 (RNA-binding CRS1 / YhbY (CRM) domain protein): located in, HDA PMID:28887381
- AT4G39150: located in, HDA PMID:28887381
- AT4G39200: located in, HDA PMID:28887381
- AT4G39280: located in, HDA PMID:28887381
- AT4G39320: located in, HDA PMID:14506206
- AT4G39420: located in, HDA PMID:28887381
- AT4G39680: located in, HDA PMID:28887381
- AT4G39690: located in, HDA PMID:28887381
- AT4G39820 (Tetratricopeptide repeat (TPR)-like superfamily protein): located in, HDA PMID:28887381
- AT4G39960: located in, HDA PMID:28887381
- AT4G39970: located in, HDA PMID:28887381
- AT4G40030: located in, HDA PMID:28887381
- AT4G40040: located in, HDA PMID:28887381
- AT5G01460 (LMBR1-like membrane protein): located in, HDA PMID:22923678; HDA PMID:28887381
- AT5G01590: located in, HDA PMID:28887381
- AT5G01750: located in, HDA PMID:28887381
- AT5G01870: located in, HDA PMID:22923678
- AT5G02050: located in, HDA PMID:28887381
- AT5G02160: located in, HDA PMID:28887381
- AT5G02240: located in, HDA PMID:17644812; HDA PMID:28887381
- AT5G02450: located in, HDA PMID:28887381
- AT5G02530: located in, HDA PMID:28887381
- AT5G02570: located in, HDA PMID:28887381
- AT5G02590: located in, HDA PMID:22923678
- AT5G02610: located in, HDA PMID:15060130; HDA PMID:28887381
- AT5G02760: located in, IDA PMID:24858935; IEA
- AT5G02870: located in, HDA PMID:28887381
- AT5G02960: located in, HDA PMID:28887381
- AT5G03320: is active in, IBA | located in, IDA PMID:27208222; HDA PMID:28887381; IEA
- AT5G03350: located in, IDA PMID:24006883; HDA PMID:28887381; IEA
- AT5G03380: located in, EXP PMID:12383082; IDA PMID:41167160; IEA; ISM
- AT5G03435: colocalizes with, IDA PMID:29259105 | located in, IEA
- AT5G03660: located in, HDA PMID:28887381; ISM
- AT5G03850: located in, HDA PMID:15060130; HDA PMID:28887381
- AT5G03880: located in, HDA PMID:28887381
- AT5G04080: is active in, IBA | located in, IDA PMID:29272523; IEA
- AT5G04710: located in, HDA PMID:28887381
- AT5G04750: located in, HDA PMID:28887381
- AT5G04800: located in, HDA PMID:28887381
- AT5G04830: located in, HDA PMID:22923678; HDA PMID:28887381
- AT5G04885: located in, HDA PMID:16618929; HDA PMID:22923678; IDA PMID:27956490; HDA PMID:28887381
- AT5G04920: located in, IDA PMID:27879389
- AT5G05010: located in, HDA PMID:28887381
- AT5G05190: located in, IDA PMID:25747881; IEA
- AT5G05200 (Protein kinase superfamily protein): located in, HDA PMID:28887381
- AT5G05370: located in, HDA PMID:28887381
- AT5G05520: located in, HDA PMID:28887381
- AT5G06060: located in, HDA PMID:28887381
- AT5G06110: located in, HDA PMID:28887381
- AT5G06270: located in, IDA PMID:39838097
- AT5G06580: located in, HDA PMID:28887381
- AT5G06970: located in, IDA PMID:23896897; IEA
- AT5G07020: located in, HDA PMID:28887381
- AT5G07090 (Ribosomal protein S4 (RPS4A) family protein): located in, HDA PMID:28887381
- AT5G07910: located in, HDA PMID:16618929; HDA PMID:17644812; HDA PMID:22923678; HDA PMID:28887381
- AT5G08050: located in, HDA PMID:28887381
- AT5G08060 (furry): located in, HDA PMID:28887381
- AT5G08300: located in, HDA PMID:28887381
- AT5G08540: located in, HDA PMID:28887381
- AT5G08570: located in, HDA PMID:28887381
- AT5G08650: located in, HDA PMID:28887381
- AT5G08660: located in, HDA PMID:28887381
- AT5G08670: located in, HDA PMID:28887381
- AT5G08680: located in, HDA PMID:28887381
- AT5G08690 (ATP synthase alpha/beta family protein): located in, HDA PMID:28887381
- AT5G08760: located in, IDA PMID:31001913; IEA
- AT5G09510: located in, HDA PMID:28887381
- AT5G09620: located in, HDA PMID:28887381
- AT5G09830: located in, HDA PMID:28887381
- AT5G09960: located in, HDA PMID:14506206; HDA PMID:28887381
- AT5G10020 (Leucine-rich receptor-like protein kinase family protein): is active in, IDA PMID:23820729; IBA | located in, HDA PMID:14506206; HDA PMID:17644812; IEA; ISM
- AT5G10080: located in, HDA PMID:14517339; IEA
- AT5G10150: located in, EXP PMID:30737509; IEA
- AT5G10160: located in, HDA PMID:28887381
- AT5G10200: located in, IDA PMID:27872246
- AT5G10290: is active in, IBA | located in, HDA PMID:28887381; IDA PMID:37797370; IEA; ISM
- AT5G10390: located in, HDA PMID:28887381
- AT5G10400: located in, HDA PMID:28887381
- AT5G10540 (Zincin-like metalloproteases family protein): located in, HDA PMID:28887381
- AT5G10730: located in, HDA PMID:15060130
- AT5G10740: located in, HDA PMID:28887381
- AT5G10890: is active in, IDA PMID:37639582
- AT5G10980: located in, HDA PMID:28887381
- AT5G11330: located in, HDA PMID:28887381
- AT5G11400: is active in, IBA | located in, IDA PMID:31829135; IEA
- AT5G11410: is active in, IBA | located in, IDA PMID:30947022; IDA PMID:31829135; IEA
- AT5G11420: located in, HDA PMID:28887381
- AT5G11500: located in, IDA PMID:39226151
- AT5G11560: located in, HDA PMID:17644812
- AT5G11580: located in, HDA PMID:28887381
- AT5G11680: located in, HDA PMID:15060130; HDA PMID:17644812; HDA PMID:28887381
- AT5G11700: located in, HDA PMID:28887381
- AT5G11770 (NADH-ubiquinone oxidoreductase 20 kDa subunit): located in, HDA PMID:28887381
- AT5G11850: located in, HDA PMID:14506206
- AT5G11880: located in, HDA PMID:28887381
- AT5G11960: located in, IEA; ISM; ISS PMID:17166836
- AT5G12010: located in, HDA PMID:15060130
- AT5G12150: is active in, IBA | located in, IDA PMID:27501519; IEA
- AT5G14090: located in, IDA PMID:23331961; IEA
- AT5G14470: located in, IDA PMID:36464707
- AT5G14720 (Protein kinase superfamily protein): located in, HDA PMID:14506206; IDA PMID:33990595; ISM
- AT5G14730: located in, IDA PMID:39166483
- AT5G14920: located in, IDA PMID:23378382
- AT5G15070: located in, ISS
- AT5G15080: is active in, IBA | located in, IDA PMID:31922267; IDA PMID:34935965; IEA
- AT5G16220: located in, IDA PMID:24173806; IEA
- AT5G16500: is active in, IBA | located in, IDA PMID:23684977; IEA
- AT5G16590 (Leucine-rich repeat protein kinase family protein): located in, HDA PMID:14506206; IDA PMID:17397506; HDA PMID:17644812; IEA
- AT5G16990: located in, HDA PMID:17644812
- AT5G17760: located in, HDA PMID:16618929; HDA PMID:22923678
- AT5G18610: is active in, IBA | located in, HDA PMID:14506206; IDA PMID:24750441; IDA PMID:27679653; IEA
- AT5G19230: located in, IDA PMID:12805588; IEA
- AT5G19250: located in, IDA PMID:12805588; IEA
- AT5G19290 (alpha/beta-Hydrolases superfamily protein): located in, HDA PMID:22923678
- AT5G19390: is active in, IBA | located in, IDA PMID:27501519; IEA
- AT5G19440: located in, HDA PMID:17644812
- AT5G19640: located in, IDA PMID:31473400; IEA
- AT5G20090: located in, HDA PMID:17644812
- AT5G20100: is active in, IBA | located in, IDA PMID:32240168
- AT5G20820: located in, EXP PMID:24312429; IEA
- AT5G20890: located in, HDA PMID:14517339
- AT5G21050: is active in, IDA PMID:34010411; IBA | located in, IEA
- AT5G21080: is active in, IDA PMID:34010411; IBA
- AT5G22050: located in, HDA PMID:17644812
- AT5G22270: located in, IDA PMID:39838097
- AT5G22780: located in, HDA PMID:17644812
- AT5G24010: is active in, IBA | located in, HDA PMID:14506206; HDA PMID:17644812
- AT5G24430: located in, HDA PMID:17644812; IEA; ISM
- AT5G24650: located in, HDA PMID:15060130
- AT5G25260: colocalizes with, IDA PMID:30050548 | located in, ISS; IEA
- AT5G25265: located in, HDA PMID:17644812
- AT5G25440: is active in, IBA | located in, IDA PMID:30947022; IEA
- AT5G25930: located in, IDA PMID:35508659; ISM
- AT5G26250: located in, IDA PMID:29311272
- AT5G26850: is active in, IDA PMID:34010411; IBA
- AT5G27930: located in, IDA PMID:28011693
- AT5G28470: is active in, IBA | located in, IDA PMID:32156687
- AT5G35580: is active in, IBA | located in, IDA PMID:26432875; IEA
- AT5G35735: is active in, IBA | located in, IDA PMID:38212310; IEA
- AT5G36260: located in, IDA PMID:27872247; IEA
- AT5G36920: located in, IDA PMID:31001913; IEA
- AT5G37740: is active in, IBA | located in, IDA PMID:25465408; IDA PMID:38597817; IEA; ISM
- AT5G37900: located in, HDA PMID:14506206
- AT5G38030: located in, IDA PMID:31677167; ISM
- AT5G38210: located in, IDA PMID:25510357; IEA
- AT5G39410: located in, HDA PMID:22923678
- AT5G39730: located in, HDA PMID:15060130; HDA PMID:17644812; IEA
- AT5G40000: located in, HDA PMID:22923678
- AT5G41280: located in, IDA PMID:12805588
- AT5G41290: located in, IDA PMID:12805588; HDA PMID:22923678
- AT5G41800: located in, HDA PMID:14506206; IEA; ISM
- AT5G42860: located in, IDA PMID:26343580
- AT5G43310 (COP1-interacting protein-like protein): located in, HDA PMID:14506206
- AT5G43930: located in, IDA PMID:31701600
- AT5G44290: located in, HDA PMID:14506206
- AT5G44568: located in, IDA PMID:31001913; ISS; IEA
- AT5G44585: located in, EXP PMID:34535661; IEA
- AT5G45280 (Pectinacetylesterase family protein): located in, HDA PMID:22923678
- AT5G45470: located in, HDA PMID:16618929; HDA PMID:22923678
- AT5G45480: located in, HDA PMID:16618929; HDA PMID:22923678
- AT5G45500: located in, HDA PMID:22923678
- AT5G45510: located in, HDA PMID:22923678
- AT5G45780: is active in, IBA | located in, IDA PMID:29581511; IEA
- AT5G45840: located in, IDA PMID:26863186; IEA
- AT5G46630: located in, IDA PMID:23843604; IEA
- AT5G46870: located in, IDA PMID:30703564
- AT5G47210: located in, HDA PMID:17644812
- AT5G47530: located in, IDA PMID:41491068; IEA
- AT5G47710: located in, HDA PMID:17644812; ISS; IEA
- AT5G48060: colocalizes with, IDA PMID:29259105 | located in, IEA
- AT5G48310: colocalizes with, IDA PMID:29125669
- AT5G48657: located in, IDA PMID:38358510
- AT5G49760: located in, HDA PMID:16618929; IDA PMID:32076270; IEA; ISM
- AT5G50000: located in, HDA PMID:14506206; HDA PMID:16618929
- AT5G51110: located in, EXP PMID:25616872; IEA
- AT5G51570: located in, HDA PMID:17644812; IEA
- AT5G52050: located in, IDA PMID:24851876; IEA
- AT5G52430: is active in, IDA PMID:38350447
- AT5G52790: is active in, IBA | located in, IDA PMID:35087208; ISM
- AT5G53320: located in, HDA PMID:14506206
- AT5G53880: located in, HDA PMID:15060130
- AT5G54980: is active in, IBA | located in, IDA PMID:24920445; IEA
- AT5G56140: located in, IDA PMID:35008936
- AT5G56460: is active in, IBA | located in, HDA PMID:14506206; HDA PMID:17644812; IEA
- AT5G56590: located in, HDA PMID:14517339; HDA PMID:17644812; IEA
- AT5G56670 (Ribosomal protein S30 family protein): located in, HDA PMID:28887381
- AT5G57790: located in, IDA PMID:25693728
- AT5G58090 (O-Glycosyl hydrolases family 17 protein): is active in, IBA | located in, IDA PMID:12805588; HDA PMID:16618929; HDA PMID:17644812; HDA PMID:22923678; 1 more
- AT5G58100 (uncharacterized protein): located in, IDA PMID:33481140
- AT5G58150: located in, HDA PMID:14506206; IEA
- AT5G58300: located in, HDA PMID:17644812
- AT5G58480 (O-Glycosyl hydrolases family 17 protein): is active in, IBA | located in, HDA PMID:14517339; IEA
- AT5G58640: located in, HDA PMID:17644812
- AT5G59660: is active in, IDA PMID:40972389; IBA
- AT5G59690: located in, HDA PMID:17644812
- AT5G59700: is active in, IBA | located in, HDA PMID:14506206; IEA
- AT5G59790: located in, EXP PMID:30737509; IEA
- AT5G59840: located in, HDA PMID:15060130; IEA
- AT5G59970 (Histone superfamily protein): located in, HDA PMID:17644812
- AT5G60280: is active in, IBA | located in, IDA PMID:28722654; ISS; IEA
- AT5G60390: located in, HDA PMID:14506206
- AT5G61820: located in, IDA PMID:37426031
- AT5G62360: colocalizes with, IDA PMID:29407551
- AT5G62460: located in, IDA PMID:27605931
- AT5G62710: located in, IDA PMID:38531848
- AT5G63020: located in, IDA PMID:31257685; IEA
- AT5G64090 (hyccin): is active in, IDA PMID:34010411; IBA | located in, IEA
- AT5G64100: located in, HDA PMID:22923678
- AT5G65240: is active in, IBA | located in, HDA PMID:17644812; IEA; ISM
- AT5G65360: located in, HDA PMID:28887381
- AT5G65480: located in, IDA PMID:23776660
- AT5G66070: located in, IDA PMID:29947951
- AT5G66080: located in, IDA PMID:32654320; IEA
- AT5G66710: located in, HDA PMID:14506206
- AT5G67130: located in, HDA PMID:14517339; IEA
- AT5G67200: is active in, IBA | located in, HDA PMID:14506206
- AT5G67385: is active in, IBA | located in, IDA PMID:27578868
- ATBFRUCT1: located in, HDA PMID:22923678
- ATBRXL2: is active in, IDA PMID:33751121
- AtCDC48C: located in, HDA PMID:28887381; ISM
- ATCHX13: located in, IDA PMID:18676662; IEA
- ATFP8: located in, HDA PMID:17644812
- ATGP4 (Ubiquitin family protein): located in, HDA PMID:17644812; IEA; ISM
- ATL6: located in, HDA PMID:14506206
- ATL63: located in, IDA PMID:25704231
- ATM1: is active in, IDA PMID:37306290 | located in, IDA PMID:18179725
- ATMDAR2: located in, HDA PMID:28887381
- ATMRK1: located in, HDA PMID:17644812; HDA PMID:22923678
- ATMS1: located in, HDA PMID:17644812
- AtMT4a: located in, EXP PMID:22014117; IEA
- AtMT4b: located in, EXP PMID:22014117; IEA
- ATPI4K ALPHA: is active in, IDA PMID:34010411; IBA
- ATPK7: is active in, IBA | located in, IDA PMID:30150313; IEA
- ATR2: located in, HDA PMID:28887381
- AtRZ-1c: located in, HDA PMID:28887381
- ATS2: located in, HDA PMID:28887381
- AtVEX1: located in, ISS; IEA; ISS PMID:21107422
- ATX1: located in, IDA PMID:16585509; ISM
- AUD1: located in, HDA PMID:17644812
- AUX1: is active in, IBA | located in, IDA PMID:16690816; IEA; ISM
- AVA-P4: located in, HDA PMID:17644812
- AVP1: located in, IDA PMID:16210544; HDA PMID:17644812; EXP PMID:21600394; IEA
- BAG7: located in, HDA PMID:17644812
- BAK1: is active in, IBA | located in, IDA PMID:12150928; EXP PMID:12150929; HDA PMID:14506206; EXP PMID:15548744; 7 more
- BAM1: is active in, IBA | located in, HDA PMID:14506206; EXP PMID:20626648; IEA; ISM
- BAM2: is active in, IBA | located in, EXP PMID:20626648; IEA; ISM
- BAM3: is active in, IBA | located in, IDA PMID:28607033; IEA; ISM
- BASL: located in, EXP PMID:27746029; IEA
- BCA4: located in, IDA PMID:17407539; IDA PMID:20010812; IEA
- BCB: is active in, IBA | located in, IDA PMID:12805588; HDA PMID:22923678; IEA
- BGAL3: located in, HDA PMID:28887381
- BG_PPAP: is active in, IBA | located in, HDA PMID:14517339; EXP PMID:17270015; IEA; ISM
- BIK1: is active in, IBA | located in, IDA; IDA PMID:16339855; EXP PMID:26021844; IDA PMID:29649442; 2 more
- BIN2 (Protein kinase superfamily protein): located in, IDA PMID:28652362; EXP PMID:30429609; IEA
- BIR1: located in, HDA PMID:14506206; HDA PMID:17644812; IDA PMID:19616764; HDA PMID:22923678; 1 more
- BKI1: is active in, IBA | located in, IDA PMID:16857903; IDA PMID:21289069; IDA PMID:26296798; IEA
- BON1: is active in, IBA | located in, IDA PMID:11544183; HDA PMID:22923678; IEA
- BON2: is active in, IBA | located in, HDA PMID:17644812; HDA PMID:28887381; IEA
- BON3: is active in, IBA | located in, IDA PMID:26408532; IEA
- BOR1: is active in, IBA | located in, IDA PMID:12447444; IDA PMID:27449211; IEA
- BOR4: is active in, IBA | located in, IDA PMID:18048682; IDA PMID:20451385; IEA
- BPA1: located in, IDA PMID:30703564
- BRI1: is active in, IBA | located in, IDA PMID:10938344; HDA PMID:16618929; IDA PMID:19004783; HDA PMID:22923678; 4 more
- BRK1: located in, IDA PMID:19825598
- BRL1 (BRI1 like): is active in, IBA | located in, HDA PMID:14506206; IEA; ISM
- BRL3: is active in, IBA | located in, HDA PMID:14506206; IEA; ISM
- BRX: located in, EXP PMID:28652362; IEA
- BS14A: located in, HDA PMID:17644812
- BSK1: is active in, IBA | located in, HDA PMID:14506206; HDA PMID:16618929; HDA PMID:17644812; IDA PMID:18653891; 4 more
- BSK10 (kinase with tetratricopeptide repeat domain-containing protein): is active in, IBA | located in, HDA PMID:28887381; IEA
- BSK2: is active in, IBA | located in, HDA PMID:17644812; IDA PMID:18653891; IEA
- BSK3: is active in, IDA PMID:31147541; IBA | located in, EXP PMID:18653891; IEA
- BSK5 (kinase with tetratricopeptide repeat domain-containing protein): is active in, IBA | located in, HDA PMID:14506206; HDA PMID:17644812; IDA PMID:22982312; IEA
- BSK6: is active in, IBA | located in, HDA PMID:14506206; HDA PMID:17644812; IEA
- BSK7 (kinase with tetratricopeptide repeat domain-containing protein): is active in, IBA | located in, HDA PMID:22923678; IEA
- BSK8: is active in, IBA | located in, IDA PMID:21726371; HDA PMID:22923678; IEA
- BSL2: located in, HDA PMID:17644812; EXP PMID:23911552; IDA PMID:24924143; IEA
- BSU1: located in, IDA PMID:21855796
- BTI1: located in, HDA PMID:15060130; IEA
- BTI2 (VIRB2-interacting protein 2): located in, HDA PMID:17644812
- BTI3: located in, HDA PMID:14506206
- BTR1L: located in, HDA PMID:28887381
- c-NAD-MDH1 (Lactate/malate dehydrogenase family protein): located in, HDA PMID:17644812
- c-NAD-MDH2: located in, HDA PMID:17644812
- C2: is active in, IBA | located in, IDA PMID:25465408; EXP PMID:26719420; IEA
- C4H: located in, HDA PMID:17644812
- CA1: located in, IDA PMID:20010812; IEA
- CAD9: located in, HDA PMID:28887381
- CAM1: located in, EXP PMID:14593172; IEA
- CAM4: located in, HDA PMID:17644812
- CAM5: located in, HDA PMID:17644812
- CAM7: located in, IDA PMID:26315018; IEA
- CAND1: located in, HDA PMID:17644812
- Cand2: is active in, IBA | located in, IDA PMID:29702752; IEA
- CASP1: is active in, IBA | located in, IDA PMID:21593871; IDA PMID:24920445; IEA
- CASP2: is active in, IBA | located in, IDA PMID:21593871; IEA
- CASP3: is active in, IBA | located in, IDA PMID:21593871; IEA
- CASP4: is active in, IBA | located in, IDA PMID:21593871; IEA
- CASP5: is active in, IBA | located in, IDA PMID:21593871; IEA
- CAT2: is active in, IBA | located in, HDA PMID:28887381
- CAT5: is active in, IBA | located in, IDA PMID:15377779; IEA
- CAT6: is active in, IBA | located in, IDA PMID:17052324
- CAT8: is active in, IBA | located in, IDA PMID:15377779; IDA PMID:20111724; IEA
- CAX11: located in, IDA PMID:21945443; IEA
- CB5-E: located in, HDA PMID:15060130; HDA PMID:17644812; IEA
- CBL1: is active in, IBA | located in, IDA PMID:17922773; IDA PMID:23741064; IEA; ISM
- CBL10: is active in, IBA | located in, IDA PMID:17449811; IEA; ISM
- CBL3: is active in, IBA | located in, IDA PMID:18945934
